TG(20:3(5Z,8Z,11Z)/18:3(6Z,9Z,12Z)/18:3(6Z,9Z,12Z))
Homo sapiens, Harmonizome dataset HMDB Metabolites of Enzymes

Link: http://www.hmdb.ca/metabolites/HMDB51161
Set type: metabolite
Association: protein-metabolite associations by manual literature curation
Measurement: association by literature curation

Genes (34):
- APOA1 (apolipoprotein A1)
- APOA4 (apolipoprotein A4)
- APOA5 (apolipoprotein A5)
- APOB (apolipoprotein B)
- APOC3 (apolipoprotein C3)
- APOE (apolipoprotein E)
- CD36 (CD36 molecule (CD36 blood group))
- CEL (carboxyl ester lipase)
- CES1 (carboxylesterase 1)
- CETP (cholesteryl ester transfer protein)
- CPT1A (carnitine palmitoyltransferase 1A)
- CPT1B (carnitine palmitoyltransferase 1B)
- CPT2 (carnitine palmitoyltransferase 2)
- DGAT1 (diacylglycerol O-acyltransferase 1)
- DGAT2 (diacylglycerol O-acyltransferase 2)
- LIPA (lipase A, lysosomal acid type)
- LIPC (lipase C, hepatic type)
- LIPE (lipase E, hormone sensitive type)
- LIPF (lipase F, gastric type)
- LIPG (lipase G, endothelial type)
- LPL (lipoprotein lipase)
- MGLL (monoglyceride lipase)
- MOGAT1 (monoacylglycerol O-acyltransferase 1)
- MOGAT2 (monoacylglycerol O-acyltransferase 2)
- MOGAT3 (monoacylglycerol O-acyltransferase 3)
- MTTP (microsomal triglyceride transfer protein)
- P4HB (prolyl 4-hydroxylase subunit beta)
- PLB1 (phospholipase B1)
- PNLIP (pancreatic lipase)
- PNLIPRP1 (pancreatic lipase related protein 1)
- PNLIPRP2 (pancreatic lipase related protein 2 (gene/pseudogene))
- PNPLA3 (patatin like domain 3, 1-acylglycerol-3-phosphate O-acyltransferase)
- PNPLA4 (patatin like domain 4, phospholipase and triacylglycerol lipase)
- SLC27A1 (solute carrier family 27 member 1)
